GO term: uroporphyrinogen-III synthase activity
Species: Candida tropicalis MYA-3404
Database: Gene Ontology annotations
Description: Catalysis of the reaction: hydroxymethylbilane = H2O + uroporphyrinogen III.
Identifier: GO:0004852
Parent terms: is a hydro-lyase activity
Aspect: molecular function
Evidence codes: IEA electronic annotation

Genes annotated directly (1):
- HEM4 (uroporphyrinogen-III synthase): enables, IEA
